Organism: Homo sapiens
Source: Harmonizome dataset DepMap CRISPR Gene Dependency
Set type: cell line
Association: gene-cell line associations by sensitivity of cell line to gene knockdown
Measurement: relative cell proliferation

Genes (339):
USP28, SYNE4, CLDN25, LYG1, ALKBH6, FAM234B, HTR3B, FBN2, PREPL, MTIF3, SLC35G6, DMAC2, IL17F, CNKSR2, ETV2, SCGB2B2, SLIT3, TERB2, FASTKD4, CGB7, MAP2K7, NUSAP1, ZNF200, NDUFAF5, DRD2,
DUS3L, COQ8B, SP6, ACOX1, EMP2, FAM219A, UPK1A, SYPL2, TF, GABRG3, FARP1, MSLN, SLC7A10, ACSBG2, FHL2, TFAP2D, MTO1, NHEJ1, ESRRA, COQ6, CLIC6, DUOX2, KHSRP, GGT5, ARHGAP22,
CD5, ALAD, POU5F1, EML3, FBXL18, EPS8L3, ATPAF2, KRTAP19-3, GSTM2, DGKZ, HNRNPA3, GTPBP10, NDUFA3, MDC1, PAK6, DIXDC1, PPOX, MRM3, MTERF4, GSTM5, FOXRED1, MRRF, CAPZA1, OR5AU1, NXPE1,
NME6, CBX7, GRM1, C19orf12, ZNF37A, ST7L, COX19, MTRF1, KBTBD4, PLTP, RBFA, CSAD, NFU1, LEO1, CLUH, CAMKK2, COQ7, DUOXA1, TXN2, STOML2, CSNK1A1L, NDUFAF6, NT5C3B, ITPRIPL1, GFM2,
PRR22, APBA3, FFAR1, FAM161B, PEX12, MSH2, TTC14, DISP2, AKR7A3, SHISA5, MYT1L, RMDN3, EVA1C, NUBPL, TIAM1, N4BP2L1, KCNA10, DSTN, KIF27, OCM2, MTG1, KLF7, RHOC, GTPBP8, IL17D,
APLP1, OR51I2, MTFMT, CDC50A, PEX1, PLEKHF1, LIPT1, DCPS, PRG3, GNPNAT1, NEUROG3, BPNT1, PEX6, OR10G2, MRPL13, HDHD3, METTL22, IRF9, CBARP, NOTCH2, CACNG1, MALSU1, RTN4IP1, NR1H2, NDUFAF7,
CDPF1, AJUBA, KRTDAP, PET117, UCN2, CDCA3, OXSM, MRPS33, SLC22A17, PEX5, HAGH, IL24, RFFL, AP5Z1, HADHA, PUM1, FXYD3, ATF5, PMP2, PLCB2, ZNF679, MAPRE1, CD101, RESP18, KLF15,
SSC5D, CES1, CANT1, RNASEH2A, APOA4, NOD1, CCL24, CREB3L3, NDUFV2, EPSTI1, NDUFA9, ACAA1, GRSF1, GFRA3, GTPBP3, CARS2, KDSR, UQCC3, ACAD9, MRPL2, EPN2, KCNA3, SPRYD3, NDUFS7, ANKZF1,
NPHS1, PTPRG, LRMDA, IL10RB, RNF5, NDUFA1, GTF2I, HCCS, NDRG2, SLC39A5, IFITM2, NDUFC1, KCNMB1, VPS37C, GZMH, VENTX, GATC, COA6, TFB1M, TIMM17A, CPOX, MTERF3, DHX34, RNASEH2C, TMEM11,
ITGB4, NDUFS3, MPV17L2, KIF2C, DARS2, HSD17B4, TAGLN2, PLA2G4E, GATB, NDUFB5, TAF9, MTFR1, CHCHD3, NARS2, NKIRAS2, FASTKD5, PYURF, PRB2, CARD8, FAM187B, RAB40C, SMAP1, PSRC1, MRM2, YBEY,
FLYWCH2, ABCD1, DENND1C, C1QTNF9B, MEGF8, YME1L1, NDUFB11, ELOVL5, TSPYL5, SYT17, PAFAH1B2, SREBF1, ZNHIT1, OR7G1, KCTD19, IGSF3, PPP1R1A, CHIA, LCMT1, EXOC3L1, SERPINB6, SBSN, IBA57, CPQ, LTBP2,
PRSS21, XAGE3, HSD3B1, SCO2, SLC25A51, TLE5, RNASE11, HMBS, COQ5, SLC6A8, C11orf71, PARL, TEFM, SELENOK, SLC22A4, CMTM5, STX11, KCND3, C1D, ARHGEF40, GPR84, GCSH, ADGRG4, HSD17B12, RTN4RL1,
IKZF4, NDUFA10, MTRF1L, ADHFE1, PLA2G4F, ANTXRL, ZBTB2, RBM12, PLA2G12A, SENP1, CCDC106, ATP5PF, CHST1, MRPL20, STXBP1, VXN, ARHGAP33, TRIT1, CPPED1, DDX28, TMTC4, DRAM2, ZNF205, MRPS18C, LTK,
GPD1, HSF4, PDSS1, CDV3, KRTAP13-4, SDHAF1, TRMT61A, C3orf38, DCAF11, DPH6, STARD7, DTX3, GDE1, MRPS17

Set: HEC50B
cell line derived from endometrium (Cancer Cell Line Encyclopedia)
Link: https://depmap.org/portal/cell_line/ACH-000831
